microRNA set: BBS2
Species: Homo sapiens
Database: miEAA, NPInter mature

microRNAs (40):
- hsa-miR-106a-3p
- hsa-miR-1205
- hsa-miR-1207-3p
- hsa-miR-1224-3p
- hsa-miR-1229-3p
- hsa-miR-141-3p
- hsa-miR-16-2-3p
- hsa-miR-181a-3p
- hsa-miR-181b-5p
- hsa-miR-181c-3p
- hsa-miR-181d-5p
- hsa-miR-191-3p
- hsa-miR-200a-3p
- hsa-miR-200c-3p
- hsa-miR-204-5p
- hsa-miR-211-5p
- hsa-miR-302c-3p
- hsa-miR-3125
- hsa-miR-3164
- hsa-miR-3173-3p
- hsa-miR-3182
- hsa-miR-329-3p
- hsa-miR-4262
- hsa-miR-4284
- hsa-miR-4290
- hsa-miR-455-3p
- hsa-miR-466
- hsa-miR-490-3p
- hsa-miR-495-3p
- hsa-miR-512-3p
- hsa-miR-532-3p
- hsa-miR-541-3p
- hsa-miR-543
- hsa-miR-544a
- hsa-miR-550a-3p
- hsa-miR-558
- hsa-miR-630
- hsa-miR-641
- hsa-miR-664a-3p
- hsa-miR-802
